Curated Gene Ontology annotations of one organism
Evidence codes: ISS sequence or structural similarity

mitochondrial inner membrane (cellular component, GO:0005743)
- MT-CYB (Cytochrome b): located in, ISS

Organism: Tetracerus quadricornis
